Organism: Homo sapiens
Source: Harmonizome dataset dbGAP Gene-Trait Associations
Set type: trait
Association: gene-trait associations curated from genetic association studies
Measurement: genetic association by data aggregation from genome-wide association and other genetic association studies

Genes (86):
FGA, FGB, KCNMA1, AFF2, CARINH, DCHS2, IL6R, RAB37, CD300LF, GALNTL6, CPS1, NLRP3, NAA35, F2R, RGS7BP, KLHL4, FHIT, PDE4B, RBPJ, RABGAP1L, ERBB4, AFDN, ASTN2, PTPRM, PROM1,
FGG, SLC22A4, SYNE1, VIT, CAMTA1, GRIK2, NR3C2, PIKFYVE, IFT70A, CNTNAP5, PCDH10, ATG4C, ABCA12, ATP6V0A4, PCSK2, SLC16A7, UMODL1, ROBO2, SLC44A3, RPL32P23, LPP, PHACTR2, CTNND2, EIF4G3, GCA,
COL4A1, ANGEL1, UTP6, SUGT1P4-STRA6LP-CCDC180, CNTN5, LGI1, SEZ6L, LAMP2, CDH4, FRY, FARS2, PLCH1, KCNQ1, CNTN4, FAM184A, UCHL3, GUCY1A2, UBE2H, ZRANB1, TPP2, IQSEC1, ZNF423, SPOPL, ARFGEF3, KAZN,
FBN3, WRNIP1, AKNAD1, CUX2, SGIP1, UBE3D, RUNX2, ZDHHC14, CHN2, FMN1, TLCD4

Gene set: Fibrinogen
disease cluster belonging to disease group metabolic (Genetic Association Database)
